Organism: Rattus norvegicus
Source: Rat Genome Database disease ontology annotations
Evidence codes: ISO sequence orthology

Genes annotated directly (1):
- Myh6 (myosin heavy chain 6): ISO from OMIM; ISO from ClinVar PMID:11815426

Disease: Sick Sinus Syndrome 3
Identifier: DOID:9001215
Synonyms: SICK SINUS SYNDROME 3, SUSCEPTIBILITY TO; SSS3
Parent terms: is a sick sinus syndrome
